GO term: ubiquitin protein ligase binding
Species: Caenorhabditis elegans
Database: Gene Ontology annotations
Description: Binding to a ubiquitin protein ligase enzyme, any of the E3 proteins.
Identifier: GO:0031625
Synonyms: ubiquitin ligase binding
Parent terms: is a ubiquitin-like protein ligase binding
Aspect: molecular function
Evidence codes: IBA biological aspect of ancestor; IEA electronic annotation; IPI physical interaction

Genes annotated directly (14):
- cyb-1 (G2/mitotic-specific cyclin-B1): enables, IPI with etc-1 PMID:23578927
- daf-16 (Forkhead box protein O): enables, IPI with rle-1 PMID:17276341
- dlk-1 (Mitogen-activated protein kinase kinase kinase dlk-1): enables, IPI with rpm-1 PMID:15707898
- erl-1 (Erlin): enables, IEA
- ify-1 (Securin-like protein): enables, IPI with etc-1 PMID:23578927
- let-70 (Ubiquitin-conjugating enzyme E2 2): enables, IPI with pdr-1 PMID:16204351
- par-1 (Serine/threonine-protein kinase par-1): enables, IPI with par-2 PMID:21983565
- ppm-2 (putative protein phosphatase 2C T23F11.1): enables, IPI with rpm-1 PMID:24810406
- rpt-2 (putative 26S proteasome regulatory subunit 4): enables, IPI with pdr-1 PMID:16204351
- sop-2 (Polycomb protein sop-2;SAM domain-containing protein): enables, IPI with ubc-9 PMID:15107848
- ubc-1 (Ubiquitin-conjugating enzyme E2 1): enables, IPI with rfp-1 PMID:14732404; IPI with ubr-1 PMID:14732404
- ubc-18 (Ubiquitin-conjugating enzyme E2 ubc-18): enables, IPI with pdr-1 PMID:16204351; IEA
- ufd-2 (Ubiquitin conjugation factor E4 ufd-2): enables, IPI with chn-1 PMID:15294159
- unc-45 (UNC-45/Cro1/She4 central domain-containing protein): enables, IPI with chn-1 PMID:15294159; IPI with ufd-2 PMID:15294159

Genes annotated directly: enables, IEA; IBA (6):
cul-2, cul-1, cul-6, cul-3, cul-4, cul-5

Genes annotated directly: enables, IBA (11):
spop-1 ZC247.1 bath-41 lgg-2 pry-1 bath-44 lgg-1 bath-42 mel-26 bath-40 jamp-1
